# LINC01608

Organism: Homo sapiens
Source: Enrichr library lncHUB lncRNA Co-Expression
Set type: genes whose expression correlates most with the named gene across public RNA-seq samples
Resource: https://amp.pharm.mssm.edu/lnchub/

Genes (100):
A1BG, A1CF, ABCC2, ABCG5, ABCG8, ACOX1, AGT, AGXT, AHSG, AKR1C4, AKR1C8, ALB, AMBP, ANGPTL3, APOA1, APOA2, APOB, APOC1, APOC2, APOC4-APOC2, APOE, APOH, APOM, ARG1, ASGR1,
ASIC5, C2, C4BPB, C5, C8G, CCL16, CEBPA, CFHR1, CHST13, COX7B2, CPN1, CREB3L3, CSAG1, CYP27A1, CYP2D6, DCAF4L2, DCAF8L2, F10, F2, GALK1, GC, GJB1, GLYCTK, GOLT1A, GPC3,
HCN3, HJV, HRG, ITIH1, ITIH2, ITIH3, KLB, LBP, MAGEA12, MBNL3, MST1, MTTP, NAA11, NPB, NR1I3, OR8A1, OR8G5, PAQR9, PCYT2, PLA2G12B, PPP4R3C, PRAP1, PROC, RBMY1F, RBMY1J,
RBP4, RFPL4B, SEPHS2, SERPINA7, SERPIND1, SLC25A13, SLC2A2, SLC30A10, SLC38A3, SLC38A4, SMLR1, SOAT2, SSX1, SSX7, TAMM41, TF, TFR2, THPO, TOMM40L, TPTE, TUBA3C, UGT2B4, VTN, XYLB, ZNF511-PRAP1
